Bacillus phage Bp8p-T: curated Gene Ontology annotations
Source: UniProt-GOA
Evidence codes: IMP mutant phenotype

plasmid partitioning (biological process, GO:0030541)
- Bp8pT_027 (Putative plasmid segregation protein): involved in, IMP PMID:25344242
